Compound: PD181018
Species: Homo sapiens
Database: Probes & Drugs

Targets (5):
- FFP: biochemical pActivity 4.4
- FTL (ferritin light chain): biochemical pActivity 4.45
- RORC (RAR related orphan receptor C): biochemical pActivity 4.55
- THRA (thyroid hormone receptor alpha): biochemical pActivity 4.97
- THRB (thyroid hormone receptor beta): biochemical pActivity 4.8; cellular pActivity 5.37
